# Thyroid hormone plasma membrane transport defect

Organism: Homo sapiens
Source: Enrichr library Rare Diseases AutoRIF ARCHS4 Predictions
Set type: genes associated with a disease
Resource: https://amp.pharm.mssm.edu/geneshot/

Genes (200):
ABCA2, ABLIM2, ADAM11, ADGRB2, ADGRL1, ADM2, AK5, ANKRD24, APLP1, ARHGEF4, ASPNAT, ATP13A4, ATP1A2, ATP1A3, ATP1B2, ATP2B2, ATP6V0A1, ATP9A, B3GAT1, BRSK1, BSN, C16orf89, CA11, CABP1, CADM3,
CALM1, CALM3, CAMK2A, CAMK2B, CAMK2N1, CARNS1, CASKIN1, CCDC144BP, CCDC144CP, CCDC162P, CCK, CDK5R2, CEND1, CHD5, CHN1, CHRM1, CLIP3, CMTM4, COBL, COL9A3, CORO6, CPLX1, CPLX2, CPNE6, CTD-2182N23.1,
DDN, DIO1, DIRAS2, DLG4, DLGAP1, DNAJB2, DNM1, DOCK3, DPP6, DTNA, DUOXA1, EPB41L1, FAIM2, FAM163B, FAM167A, FAM228B, FAXDC2, FBXL16, FOXE1, GABBR1, GABRD, GNAO1, GPX3, GRIN1, HMGB1P25,
HPCA, HPCAL4, IDS, INPP5J, IYD, JPH3, KCNH3, KCNJ16, KCNJ4, KCNJ9, KCNQ2, KCNT1, KIAA0513, KIF1A, KIF5A, KNDC1, LGI3, LONRF2, LYNX1, MAP1A, MAP3K10, MAPK8IP1, MAPK8IP2, MAPRE3, MAPT,
MTURN, MYORG, NAPB, NCDN, NCS1, NDRG2, NEURL1, NGEF, NPTXR, NRXN2, OGDHL, OLFM1, PACSIN1, PALM, PARM1, PAX8, PCSK1N, PDE8B, PDZD4, PGBD5, PHF24, PHYHIP, PITPNM3, PKHD1L1, PLEKHB1,
PLEKHH1, PNMA8B, PPP2R2C, PRKAR1B, PRRT2, PSD, RAB3A, RAB6B, RAP1GAP, RAPGEF3, RAPGEF4, RASGRF1, RBFOX3, RIMS3, RP5-1187M17.10, RPH3A, RTN2, RUNDC3A, SCAMP5, SCD5, SCN1B, SCN2B, SEC14L5, SEPTIN5, SH3BGRL2,
SHISA4, SLC12A5, SLC17A7, SLC22A17, SLC25A23, SLC25A29, SLC26A4, SLC26A7, SLC4A4, SLC5A5, SLC6A17, SLC8A2, SMOC2, SNAP25, SNCB, SNPH, SNTA1, SPATA31D4, SPTBN4, SRCIN1, STX1A, STX1B, STXBP1, SULT4A1, SYN1,
SYN2, SYNPO, SYP, SYT7, TACC2, TEF, TG, TMEM151A, TMEM151B, TMEM179, TMEM38A, TMEM59L, TMT1A, TOM1L2, TPO, TPPP, TSHR, TSPAN7, TUBB4A, TYRO3, UNC13A, UNC5A, VAMP2, VSNL1, ZNF365
